Gene set: Abnormal Xenobiotic Pharmacokinetics MP:0008875
Species: Mus musculus
Database: Enrichr library MGI Mammalian Phenotype Level 4 2024
Set type: genes associated with a phenotype
Resource: http://www.informatics.jax.org/

Genes (26):
Abcb1b, Abcc2, Abcc3, Ahr, Aldh1b1, Por, Atp1a3, Comt, Cyp1a1, Cyp1a2, CYP2A13, Cyp2e1, Gabra6, Gabrg2, Gstm1, Gstt1, Lrrtm1, Nceh1, Nr1i3, Scgb1a1, Slc10a1, Slc22a1, Slc28a1, Slc47a1, SLCO1B1,
Slco2b1
